Gene set: MUC15
Species: Homo sapiens
Database: Harmonizome dataset Pathway Commons Protein-Protein Interactions
Description: mucin 15, cell surface associated.  (NCBI Entrez Gene Database, 143662)
Link: http://www.ncbi.nlm.nih.gov/gene/143662
Set type: interacting protein
Association: protein-protein associations from low-throughput or high-throughput protein-protein interaction data
Measurement: association by data aggregation

Genes (46):
- B3GNT4 (UDP-GlcNAc:betaGal beta-1,3-N-acetylglucosaminyltransferase 4)
- GCNT4 (glucosaminyl (N-acetyl) transferase 4)
- C1GALT1C1 (C1GALT1 specific chaperone 1)
- GALNT13 (polypeptide N-acetylgalactosaminyltransferase 13)
- GALNT12 (polypeptide N-acetylgalactosaminyltransferase 12)
- C1GALT1 (core 1 synthase, glycoprotein-N-acetylgalactosamine 3-beta-galactosyltransferase 1)
- GALNT14 (polypeptide N-acetylgalactosaminyltransferase 14)
- ST6GALNAC2 (ST6 N-acetylgalactosaminide alpha-2,6-sialyltransferase 2)
- GALNT18 (polypeptide N-acetylgalactosaminyltransferase 18)
- GALNT1 (polypeptide N-acetylgalactosaminyltransferase 1)
- GALNT17 (polypeptide N-acetylgalactosaminyltransferase 17)
- ST3GAL2 (ST3 beta-galactoside alpha-2,3-sialyltransferase 2)
- GCNT3 (glucosaminyl (N-acetyl) transferase 3, mucin type)
- ST6GALNAC4 (ST6 N-acetylgalactosaminide alpha-2,6-sialyltransferase 4)
- B3GNT7 (UDP-GlcNAc:betaGal beta-1,3-N-acetylglucosaminyltransferase 7)
- GALNT15 (polypeptide N-acetylgalactosaminyltransferase 15)
- QTGAL (queuosine-tRNA galactosyltransferase)
- GCNT7 (glucosaminyl (N-acetyl) transferase family member 7)
- GALNT3 (polypeptide N-acetylgalactosaminyltransferase 3)
- B3GNT2 (UDP-GlcNAc:betaGal beta-1,3-N-acetylglucosaminyltransferase 2)
- GALNT16 (polypeptide N-acetylgalactosaminyltransferase 16)
- B3GNT8 (UDP-GlcNAc:betaGal beta-1,3-N-acetylglucosaminyltransferase 8)
- GALNT11 (polypeptide N-acetylgalactosaminyltransferase 11)
- B3GNT9 (UDP-GlcNAc:betaGal beta-1,3-N-acetylglucosaminyltransferase 9)
- GALNT10 (polypeptide N-acetylgalactosaminyltransferase 10)
- GALNT7 (polypeptide N-acetylgalactosaminyltransferase 7)
- GALNT8 (polypeptide N-acetylgalactosaminyltransferase 8)
- ST6GAL1 (ST6 beta-galactoside alpha-2,6-sialyltransferase 1)
- GALNT9 (polypeptide N-acetylgalactosaminyltransferase 9)
- ST6GALNAC3 (ST6 N-acetylgalactosaminide alpha-2,6-sialyltransferase 3)
- ST3GAL4 (ST3 beta-galactoside alpha-2,3-sialyltransferase 4)
- GALNT5 (polypeptide N-acetylgalactosaminyltransferase 5)
- B4GALT6 (beta-1,4-galactosyltransferase 6)
- B3GNT5 (UDP-GlcNAc:betaGal beta-1,3-N-acetylglucosaminyltransferase 5)
- GALNTL6 (polypeptide N-acetylgalactosaminyltransferase like 6)
- GCNT2P1 (GCNT2 pseudogene 1)
- ST3GAL3 (ST3 beta-galactoside alpha-2,3-sialyltransferase 3)
- GALNT2 (polypeptide N-acetylgalactosaminyltransferase 2)
- B4GALT5 (beta-1,4-galactosyltransferase 5)
- B3GNT3 (UDP-GlcNAc:betaGal beta-1,3-N-acetylglucosaminyltransferase 3)
- GCNT1 (glucosaminyl (N-acetyl) transferase 1)
- B3GNT6 (UDP-GlcNAc:betaGal beta-1,3-N-acetylglucosaminyltransferase 6)
- GALNT4 (polypeptide N-acetylgalactosaminyltransferase 4)
- GALNT6 (polypeptide N-acetylgalactosaminyltransferase 6)
- GALNTL5 (polypeptide N-acetylgalactosaminyltransferase like 5)
- ST3GAL1 (ST3 beta-galactoside alpha-2,3-sialyltransferase 1)
